Organism: Homo sapiens
Source: Enrichr library PanglaoDB Augmented 2021
Set type: marker genes of a cell type
Resource: https://panglaodb.se/

Genes (111):
- ACKR1 (atypical chemokine receptor 1 (Duffy blood group))
- ADCY5 (adenylate cyclase 5)
- ADCYAP1R1 (ADCYAP receptor type I)
- ADGRL3 (adhesion G protein-coupled receptor L3)
- ALDH1A1 (aldehyde dehydrogenase 1 family member A1)
- ALDH1A3 (aldehyde dehydrogenase 1 family member A3)
- ANK2 (ankyrin 2)
- APLNR (apelin receptor)
- APOD (apolipoprotein D)
- APOE (apolipoprotein E)
- AQP1 (aquaporin 1 (Colton blood group))
- AQP4 (aquaporin 4)
- ASTN1 (astrotactin 1)
- ATP1A2 (ATPase Na+/K+ transporting subunit alpha 2)
- CADM3 (cell adhesion molecule 3)
- CCDC3 (coiled-coil domain containing 3)
- CHL1 (cell adhesion molecule L1 like)
- CHST1 (carbohydrate sulfotransferase 1)
- CNTFR (ciliary neurotrophic factor receptor)
- CNTN1 (contactin 1)
- CNTN2 (contactin 2)
- CRTAC1 (cartilage acidic protein 1)
- CRYAB (crystallin alpha B)
- CX3CL1 (C-X3-C motif chemokine ligand 1)
- CXCL14 (C-X-C motif chemokine ligand 14)
- DAAM2 (dishevelled associated activator of morphogenesis 2)
- DCLK1 (doublecortin like kinase 1)
- DHRS3 (dehydrogenase/reductase 3)
- DKK3 (dickkopf Wnt signaling pathway inhibitor 3)
- EDNRB (endothelin receptor type B)
- EFS (embryonal Fyn-associated substrate)
- ENTREP1 (endosomal transmembrane epsin interactor 1)
- FAIM2 (Fas apoptotic inhibitory molecule 2)
- FAM107A (family with sequence similarity 107 member A)
- FHL5 (four and a half LIM domains 5)
- FOXD3 (forkhead box D3)
- FREM1 (FRAS1 related extracellular matrix 1)
- FRZB (frizzled related protein)
- FXYD1 (FXYD domain containing ion transport regulator 1)
- FXYD6 (FXYD domain containing ion transport regulator 6)
- GFAP (glial fibrillary acidic protein)
- GFRA3 (GDNF family receptor alpha 3)
- GPM6B (glycoprotein M6B)
- GPRC5B (G protein-coupled receptor class C group 5 member B)
- GRIK3 (glutamate ionotropic receptor kainate type subunit 3)
- ID4 (inhibitor of DNA binding 4)
- IGFBP5 (insulin like growth factor binding protein 5)
- IGSF21 (immunoglobin superfamily member 21)
- IL34 (interleukin 34)
- INTS6 (integrator complex subunit 6)
- ISLR (immunoglobulin superfamily containing leucine rich repeat)
- KCNIP1 (potassium voltage-gated channel interacting protein 1)
- KDR (kinase insert domain receptor)
- L1CAM (L1 cell adhesion molecule)
- LGI3 (leucine rich repeat LGI family member 3)
- LGI4 (leucine rich repeat LGI family member 4)
- LINGO1 (leucine rich repeat and Ig domain containing 1)
- MAOB (monoamine oxidase B)
- MAPK4 (mitogen-activated protein kinase 4)
- MEGF10 (multiple EGF like domains 10)
- MPZ (myelin protein zero)
- NDRG2 (NDRG family member 2)
- NFASC (neurofascin)
- NOS2 (nitric oxide synthase 2)
- NRXN1 (neurexin 1)
- NTM (neurotrimin)
- NTRK2 (neurotrophic receptor tyrosine kinase 2)
- PCDH17 (protocadherin 17)
- PHYHIP (phytanoyl-CoA 2-hydroxylase interacting protein)
- PHYHIPL (phytanoyl-CoA 2-hydroxylase interacting protein like)
- PLP1 (proteolipid protein 1)
- PLPPR4 (phospholipid phosphatase related 4)
- PMP2 (peripheral myelin protein 2)
- PPP1R1B (protein phosphatase 1 regulatory inhibitor subunit 1B)
- PRIMA1 (proline rich membrane anchor 1)
- PTN (pleiotrophin)
- PTPN5 (protein tyrosine phosphatase non-receptor type 5)
- PTPRD (protein tyrosine phosphatase receptor type D)
- PTPRT (protein tyrosine phosphatase receptor type T)
- PTPRZ1 (protein tyrosine phosphatase receptor type Z1)
- RAMP2 (receptor activity modifying protein 2)
- RAMP3 (receptor activity modifying protein 3)
- RAPGEF4 (Rap guanine nucleotide exchange factor 4)
- RASL12 (RAS like family 12)
- RCAN2 (regulator of calcineurin 2)
- RGS16 (regulator of G protein signaling 16)
- RGS7BP (regulator of G protein signaling 7 binding protein)
- RXRG (retinoid X receptor gamma)
- S100B (S100 calcium binding protein B)
- SCN4B (sodium voltage-gated channel beta subunit 4)
- SHC2 (SHC adaptor protein 2)
- SHISA6 (shisa family member 6)
- SLC18A2 (solute carrier family 18 member A2)
- SLC6A1 (solute carrier family 6 member 1)
- SLCO1C1 (solute carrier organic anion transporter family member 1C1)
- SMOC2 (SPARC related modular calcium binding 2)
- SORBS1 (sorbin and SH3 domain containing 1)
- SORCS1 (sortilin related VPS10 domain containing receptor 1)
- SOX10 (SRY-box transcription factor 10)
- SPARCL1 (SPARC like 1)
- STMN2 (stathmin 2)
- SYNDIG1 (synapse differentiation inducing 1)
- TCEAL5 (transcription elongation factor A like 5)
- THY1 (Thy-1 cell surface antigen)
- TMEM132C (transmembrane protein 132C)
- TRIL (TLR4 interactor with leucine rich repeats)
- TRIM2 (tripartite motif containing 2)
- TSPAN11 (tetraspanin 11)
- TSPAN7 (tetraspanin 7)
- ZNF423 (zinc finger protein 423)
- ZNF536 (zinc finger protein 536)

Gene list: Enteric Glia Cells
